Elevated expression in Salivary acinar cells (cell type)
Homo sapiens, Human Protein Atlas

Genes (259):
- ADAMTS18: (cell type enhanced, 65.2 nCPM)
- AGFG2: (cell type enhanced, 175.1 nCPM)
- ALDH18A1: (cell type enhanced, 153.5 nCPM)
- ALDH1A3: (cell type enhanced, 408.7 nCPM)
- ALDH1L1: (cell type enhanced, 180.8 nCPM)
- ALDH1L2: (cell type enhanced, 43.1 nCPM)
- AMTN: (cell type enhanced, 10.8 nCPM)
- AMY1A: (group enriched, 14.4 nCPM)
- AMY1B: (cell type enhanced, 5.4 nCPM)
- AMY1C: (cell type enhanced, 2.0 nCPM)
- ANKRD36C: (cell type enhanced, 1052.2 nCPM)
- ANO1: (cell type enhanced, 215.1 nCPM)
- ARFGEF3: (cell type enhanced, 547.5 nCPM)
- ARHGEF28 (Rho guanine nucleotide exchange factor 28): (cell type enhanced, 433.4 nCPM)
- ARHGEF37: (cell type enhanced, 96.7 nCPM)
- ATP2A3: (cell type enhanced, 153.0 nCPM)
- AZGP1: (cell type enhanced, 4571.1 nCPM)
- BACE2: (cell type enhanced, 589.0 nCPM)
- BARX2: (cell type enhanced, 667.0 nCPM)
- BHLHA15: (cell type enhanced, 47.2 nCPM)
- BLM: (cell type enhanced, 290.9 nCPM)
- BPIFA2: (cell type enriched, 3985.0 nCPM)
- BSPRY: (cell type enhanced, 152.1 nCPM)
- C10orf90: (cell type enhanced, 126.3 nCPM)
- C5orf46: (cell type enhanced, 332.9 nCPM)
- CA6: (cell type enhanced, 4589.5 nCPM)
- CADPS2: (cell type enhanced, 1009.2 nCPM)
- CALCB: (cell type enhanced, 31.7 nCPM)
- CALML5: (cell type enhanced, 609.5 nCPM)
- CBR3: (cell type enhanced, 153.6 nCPM)
- CCDC160: (cell type enhanced, 31.0 nCPM)
- CCL28: (cell type enhanced, 1223.3 nCPM)
- CD300LD: (cell type enhanced, 1.3 nCPM)
- CD46: (cell type enhanced, 736.1 nCPM)
- CFTR (CF transmembrane conductance regulator): (cell type enhanced, 332.1 nCPM)
- CGNL1: (cell type enhanced, 282.0 nCPM)
- CHI3L2: (group enriched, 571.1 nCPM)
- CHPT1 (choline phosphotransferase 1): (cell type enhanced, 703.3 nCPM)
- CHRM3: (cell type enhanced, 2061.3 nCPM)
- CHST1: (cell type enhanced, 22.6 nCPM)
- CLDN10: (cell type enhanced, 351.7 nCPM)
- CLDN8: (cell type enhanced, 46.6 nCPM)
- CNTN5 (contactin 5): (cell type enhanced, 1140.7 nCPM)
- COBL: (cell type enhanced, 701.7 nCPM)
- COL21A1: (cell type enhanced, 172.0 nCPM)
- COL28A1 (collagen type XXVIII alpha 1 chain): (cell type enhanced, 132.9 nCPM)
- CRACR2A: (cell type enhanced, 277.1 nCPM)
- CRACR2B: (cell type enhanced, 157.6 nCPM)
- CRISP3: (cell type enhanced, 1216.0 nCPM)
- CST1: (group enriched, 2358.9 nCPM)
- CST2: (cell type enriched, 1054.6 nCPM)
- CST4: (cell type enriched, 4304.3 nCPM)
- CST5: (cell type enriched, 462.1 nCPM)
- CTPS1 (CTP synthase 1): (cell type enhanced, 80.4 nCPM)
- CXCL5: (cell type enhanced, 47.8 nCPM)
- DEFB1: (cell type enhanced, 1021.5 nCPM)
- DEPTOR: (cell type enhanced, 320.9 nCPM)
- DHRS7: (cell type enhanced, 449.4 nCPM)
- DMBT1: (cell type enhanced, 664.7 nCPM)
- DMRTA1: (cell type enhanced, 18.0 nCPM)
- DNASE2B (deoxyribonuclease 2 beta): (group enriched, 98.4 nCPM)
- DNER (delta/notch like EGF repeat containing): (cell type enhanced, 388.6 nCPM)
- DPP4: (cell type enhanced, 190.5 nCPM)
- DTNB (dystrobrevin beta): (cell type enhanced, 663.0 nCPM)
- DUSP23: (cell type enhanced, 279.7 nCPM)
- EHF: (cell type enhanced, 1080.9 nCPM)
- EIF4EBP1: (cell type enhanced, 282.6 nCPM)
- ELAPOR1: (cell type enhanced, 524.0 nCPM)
- ELL2: (cell type enhanced, 1375.7 nCPM)
- ENSG00000267748: (cell type enhanced, 14.0 nCPM)
- EPRS1: (cell type enhanced, 250.9 nCPM)
- ESM1: (cell type enhanced, 17.1 nCPM)
- ETNPPL: (cell type enhanced, 40.2 nCPM)
- ETV1: (cell type enhanced, 300.2 nCPM)
- FAM107A: (cell type enhanced, 262.9 nCPM)
- FAM114A1: (cell type enhanced, 221.7 nCPM)
- FAM20A (FAM20A golgi associated secretory pathway pseudokinase): (cell type enhanced, 217.7 nCPM)
- FDCSP: (cell type enriched, 12134.7 nCPM)
- FES: (cell type enhanced, 59.4 nCPM)
- FGF13 (fibroblast growth factor 13): (cell type enhanced, 562.4 nCPM)
- FNDC5: (cell type enhanced, 27.7 nCPM)
- FOXC1 (forkhead box C1): (cell type enhanced, 328.9 nCPM)
- FOXP2: (cell type enhanced, 506.8 nCPM)
- FURIN: (cell type enhanced, 200.1 nCPM)
- FUT2: (cell type enhanced, 94.9 nCPM)
- FUT8 (fucosyltransferase 8): (cell type enhanced, 915.7 nCPM)
- FZD7 (frizzled class receptor 7): (cell type enhanced, 25.8 nCPM)
- GAL3ST4: (cell type enhanced, 10.7 nCPM)
- GALNT6: (cell type enhanced, 94.9 nCPM)
- GCNT3: (cell type enhanced, 86.8 nCPM)
- GDF5: (cell type enhanced, 11.3 nCPM)
- GGTA1: (cell type enhanced, 378.3 nCPM)
- GJC3: (cell type enhanced, 29.5 nCPM)
- GLP1R: (cell type enhanced, 4.8 nCPM)
- GMDS (GDP-mannose 4,6-dehydratase): (cell type enhanced, 1694.2 nCPM)
- GNE: (cell type enhanced, 141.0 nCPM)
- GPCPD1: (cell type enhanced, 512.1 nCPM)
- GPR12: (cell type enhanced, 9.9 nCPM)
- GREM2: (cell type enhanced, 173.0 nCPM)
- H6PD: (cell type enhanced, 131.6 nCPM)
- HCAR1: (cell type enhanced, 9.2 nCPM)
- HOMER2: (cell type enhanced, 336.9 nCPM)
- HTN1: (group enriched, 23935.2 nCPM)
- HTN3: (group enriched, 65692.5 nCPM)
- HTR3A: (cell type enhanced, 2.9 nCPM)
- INHBB: (cell type enhanced, 30.0 nCPM)
- ITPKC: (cell type enhanced, 598.1 nCPM)
- KCNMA1 (potassium calcium-activated channel subfamily M alpha 1): (cell type enhanced, 1516.9 nCPM)
- KCNN4: (cell type enhanced, 90.8 nCPM)
- KCNS1: (cell type enhanced, 1.2 nCPM)
- KIAA0040: (cell type enhanced, 144.9 nCPM)
- KLK5: (cell type enhanced, 49.3 nCPM)
- KRT7: (cell type enhanced, 1611.4 nCPM)
- KRT86: (cell type enhanced, 123.7 nCPM)
- LACRT: (group enriched, 168.5 nCPM)
- LDLRAD3: (cell type enhanced, 434.0 nCPM)
- LIMCH1: (cell type enhanced, 1040.8 nCPM)
- LMX1B: (cell type enhanced, 58.4 nCPM)
- LONRF3 (LON peptidase N-terminal domain and ring finger 3): (cell type enhanced, 89.2 nCPM)
- LPO: (cell type enhanced, 1162.3 nCPM)
- LRG1: (cell type enhanced, 1.0 nCPM)
- LRRC26: (cell type enhanced, 259.4 nCPM)
- LRRTM1: (cell type enhanced, 5.9 nCPM)
- LTF: (cell type enhanced, 3274.4 nCPM)
- LURAP1L (leucine rich adaptor protein 1 like): (cell type enhanced, 173.4 nCPM)
- LYPD1: (cell type enhanced, 42.9 nCPM)
- LYZ: (cell type enhanced, 4181.0 nCPM)
- LZTS3: (cell type enhanced, 41.4 nCPM)
- MATN4: (cell type enhanced, 5.8 nCPM)
- MCFD2: (cell type enhanced, 353.8 nCPM)
- MEIS1: (cell type enhanced, 508.7 nCPM)
- MEIS2: (cell type enhanced, 1385.0 nCPM)
- MELTF: (cell type enhanced, 70.4 nCPM)
- MGAM2: (cell type enhanced, 9.1 nCPM)
- MGP: (cell type enhanced, 4296.0 nCPM)
- MINAR1: (cell type enhanced, 20.3 nCPM)
- MLPH: (cell type enhanced, 226.3 nCPM)
- MMP7: (cell type enhanced, 442.5 nCPM)
- MUC19: (cell type enriched, 703.6 nCPM)
- MUC7: (group enriched, 4907.9 nCPM)
- MYO5B: (cell type enhanced, 666.2 nCPM)
- MYRIP: (cell type enhanced, 478.8 nCPM)
- NAALADL2: (cell type enhanced, 1320.8 nCPM)
- NCALD: (cell type enhanced, 1129.3 nCPM)
- NDRG2: (cell type enhanced, 787.0 nCPM)
- NEBL: (cell type enhanced, 1532.5 nCPM)
- NFIB: (cell type enhanced, 1181.3 nCPM)
- NOSTRIN: (cell type enhanced, 137.2 nCPM)
- NRG2: (cell type enhanced, 151.6 nCPM)
- NRTN: (cell type enhanced, 44.9 nCPM)
- NT5DC3: (cell type enhanced, 135.6 nCPM)
- NUCB2: (cell type enhanced, 885.0 nCPM)
- NXPE2: (cell type enhanced, 51.2 nCPM)
- NXPE4: (group enriched, 67.8 nCPM)
- ODAM: (cell type enhanced, 335.7 nCPM)
- OR6C2: (cell type enhanced, 1.2 nCPM)
- OSMR (oncostatin M receptor): (cell type enhanced, 280.3 nCPM)
- PACS1: (cell type enhanced, 979.4 nCPM)
- PAIP2B: (cell type enhanced, 136.7 nCPM)
- PALMD: (cell type enhanced, 318.4 nCPM)
- PCYOX1: (cell type enhanced, 180.7 nCPM)
- PDCD4: (cell type enhanced, 875.8 nCPM)
- PDE3B: (cell type enhanced, 515.4 nCPM)
- PDE4D: (cell type enhanced, 5022.2 nCPM)
- PDGFC: (cell type enhanced, 480.4 nCPM)
- PDK4: (cell type enhanced, 877.9 nCPM)
- PDZK1IP1 (PDZK1 interacting protein 1): (cell type enhanced, 267.5 nCPM)
- PGBD5: (cell type enhanced, 121.4 nCPM)
- PHB1: (cell type enhanced, 356.2 nCPM)
- PHGDH: (cell type enhanced, 140.1 nCPM)
- PIGR: (cell type enhanced, 2959.2 nCPM)
- PIK3AP1: (cell type enhanced, 174.3 nCPM)
- PIK3C2G: (cell type enhanced, 292.9 nCPM)
- PIP: (group enriched, 5978.3 nCPM)
- PKP2: (cell type enhanced, 278.0 nCPM)
- PLCB1 (phospholipase C beta 1): (cell type enhanced, 2855.7 nCPM)
- PLCB4: (cell type enhanced, 1050.7 nCPM)
- PLEKHG2: (cell type enhanced, 168.0 nCPM)
- PLEKHH1: (cell type enhanced, 110.4 nCPM)
- PLEKHS1 (pleckstrin homology domain containing S1): (cell type enhanced, 103.6 nCPM)
- PLIN5: (cell type enhanced, 155.4 nCPM)
- PPP1R1B: (cell type enhanced, 175.4 nCPM)
- PPP1R9A: (cell type enhanced, 817.5 nCPM)
- PRB1: (group enriched, 1821.1 nCPM)
- PRB2: (cell type enriched, 1687.9 nCPM)
- PRB3: (group enriched, 13838.1 nCPM)
- PRB4: (group enriched, 4714.0 nCPM)
- PRH1: (cell type enhanced, 12179.7 nCPM)
- PRH2: (cell type enriched, 7506.4 nCPM)
- PRR27: (group enriched, 956.6 nCPM)
- PTP4A1 (protein tyrosine phosphatase 4A1): (cell type enhanced, 98.8 nCPM)
- PYCR1: (cell type enhanced, 61.4 nCPM)
- RAB44: (cell type enhanced, 16.6 nCPM)
- RASAL1: (cell type enhanced, 60.7 nCPM)
- RNASE8 (ribonuclease A family member 8): (cell type enriched, 1.3 nCPM)
- RND1 (Rho family GTPase 1): (cell type enhanced, 87.9 nCPM)
- RNF150: (cell type enhanced, 640.6 nCPM)
- RRAGD: (cell type enhanced, 250.4 nCPM)
- RRBP1: (cell type enhanced, 700.2 nCPM)
- S100A1 (S100 calcium binding protein A1): (cell type enhanced, 470.7 nCPM)
- SAA2-SAA4: (cell type enhanced, 47.7 nCPM)
- SEC11C: (cell type enhanced, 569.0 nCPM)
- SECTM1: (cell type enhanced, 24.5 nCPM)
- SFRP1: (cell type enhanced, 541.8 nCPM)
- SH3BP4: (cell type enhanced, 375.2 nCPM)
- SH3RF1: (cell type enhanced, 859.0 nCPM)
- SHANK2 (SH3 and multiple ankyrin repeat domains 2): (cell type enhanced, 523.7 nCPM)
- SHC2: (cell type enhanced, 49.3 nCPM)
- SIK2 (salt inducible kinase 2): (cell type enhanced, 802.5 nCPM)
- SIX1: (cell type enhanced, 89.1 nCPM)
- SLC12A8: (cell type enhanced, 83.0 nCPM)
- SLC13A5: (cell type enhanced, 242.2 nCPM)
- SLC22A3: (cell type enhanced, 271.4 nCPM)
- SLC28A3: (cell type enhanced, 60.0 nCPM)
- SLC31A2: (cell type enhanced, 262.1 nCPM)
- SLC35F2: (cell type enhanced, 92.9 nCPM)
- SLC37A2: (cell type enhanced, 48.4 nCPM)
- SLC39A8 (solute carrier family 39 member 8): (cell type enhanced, 369.4 nCPM)
- SLC6A14: (cell type enhanced, 320.3 nCPM)
- SLFN13: (cell type enhanced, 70.7 nCPM)
- SLITRK5: (cell type enhanced, 47.2 nCPM)
- SLITRK6: (cell type enhanced, 36.9 nCPM)
- SLPI: (cell type enhanced, 11099.1 nCPM)
- SMCO4: (cell type enhanced, 208.1 nCPM)
- SMR3B: (cell type enriched, 51728.9 nCPM)
- SOAT1: (cell type enhanced, 243.9 nCPM)
- SOX10: (group enriched, 76.1 nCPM)
- SPDEF: (cell type enhanced, 61.7 nCPM)
- SRPRA (SRP receptor subunit alpha): (cell type enhanced, 170.4 nCPM)
- ST3GAL6: (cell type enhanced, 390.5 nCPM)
- STATH: (group enriched, 59339.7 nCPM)
- STOX2: (cell type enhanced, 613.1 nCPM)
- TCEAL2: (cell type enhanced, 66.7 nCPM)
- TCHH: (cell type enhanced, 19.9 nCPM)
- TCIM: (cell type enhanced, 400.6 nCPM)
- TCN1: (cell type enhanced, 531.4 nCPM)
- TECPR1: (cell type enhanced, 70.6 nCPM)
- TESC: (cell type enhanced, 449.4 nCPM)
- TGFB2 (transforming growth factor beta 2): (cell type enhanced, 127.7 nCPM)
- THBS1: (cell type enhanced, 320.0 nCPM)
- TLX1: (cell type enhanced, 5.1 nCPM)
- TMED3: (cell type enhanced, 684.3 nCPM)
- TMPRSS5: (cell type enhanced, 47.7 nCPM)
- TNFRSF11A: (cell type enhanced, 96.9 nCPM)
- TNFRSF19: (cell type enhanced, 584.5 nCPM)
- TNN: (cell type enhanced, 13.3 nCPM)
- TPD52L1: (cell type enhanced, 694.9 nCPM)
- TRPV6: (cell type enhanced, 14.7 nCPM)
- TSHR: (cell type enhanced, 95.9 nCPM)
- TSHZ2: (cell type enhanced, 1461.3 nCPM)
- TSPAN12: (cell type enhanced, 107.7 nCPM)
- UAP1: (cell type enhanced, 302.9 nCPM)
- UGT2B11: (group enriched, 22.0 nCPM)
- UGT2B28: (group enriched, 27.3 nCPM)
- UPP2: (cell type enhanced, 118.0 nCPM)
- WNT5A: (cell type enhanced, 80.9 nCPM)
- WWC1: (cell type enhanced, 883.0 nCPM)
- ZCCHC2: (cell type enhanced, 251.6 nCPM)
- ZG16B: (cell type enriched, 453.3 nCPM)
